Set: nfkb1
Species: Homo sapiens
Database: Harmonizome dataset GeneRIF Biological Term Annotations
Description: nuclear factor of kappa light polypeptide gene enhancer in B-cells 1. This gene encodes a 105 kD protein which can undergo cotranslational processing by the 26S proteasome to produce a 50 kD protein. The 105 kD protein is a Rel protein-specific transcription inhibitor and the 50 kD protein is a DNA binding subunit of the NF-kappa-B (NFKB) protein complex. NFKB is a transcription regulator that is activated by various intra- and extra-cellular stimuli such as cytokines, oxidant-free radicals, ultraviolet irradiation, and bacterial or viral products. Activated NFKB translocates into the nucleus and stimulates the expression of genes involved in a wide variety of biological functions. Inappropriate activation of NFKB has been associated with a number of inflammatory diseases while persistent inhibition of NFKB leads to inappropriate immune cell development or delayed cell growth. Two transcript variants encoding different isoforms have been found for this gene. [provided by RefSeq, Sep 2009] (NCBI Entrez Gene Database, 4790)
Set type: biological term
Association: gene-biological term associations from literature-supported statements describing functions of genes
Measurement: association by literature curation

Genes (28):
MAPK8 STAT1 NOD2 ITGB2 BMP4 CYP3A4 NFKBIA SOD1 NFKB1 IL1RN NR1I2 ALOX5 IL6 NFKB2 REST TNIP1 MIR9-3 TAL1 IL10 TNF BMP6 REL NCF2 GADD45A IRAK3
NFKBIL1 PLAUR SELP
